GO term: phosphoribosylformylglycinamidine cyclo-ligase activity
Species: Nakaseomyces glabratus CBS 138
Database: Gene Ontology annotations
Description: Catalysis of the reaction: 2-(formamido)-N(1)-(5-phospho-D-ribosyl)acetamidine + ATP = 5-amino-1-(5-phospho-D-ribosyl)imidazole + ADP + 2 H+ + phosphate.
Identifier: GO:0004641
Parent terms: is a cyclo-ligase activity
Aspect: molecular function
Evidence codes: IEA electronic annotation

Genes annotated directly (1):
- CAGL0H07887g: enables, IEA
